tubulinopathy
Homo sapiens, Rat Genome Database disease ontology annotations

A congenital nervous system abnormality characterized by complex cortical malformations including in most cases dysmorphic basal ganglia that has material basis in mutation in one or more of the tubulin genes.

Identifier: DOID:0112227
Parent terms: is a autosomal genetic disease; is a congenital nervous system abnormality
Evidence codes: IAGP association of genotype and phenotype; ISS sequence or structural similarity

Genes annotated directly (2):
- TUBA1A (tubulin alpha 1a): IAGP from ClinVar PMID:18414213; IAGP from ClinVar PMID:20466733; IAGP from ClinVar PMID:21403111; 4 more
- TUBB2B (tubulin beta 2B class IIb): IAGP from ClinVar; IAGP from ClinVar PMID:28492532
